# negative regulation of macrophage derived foam cell differentiation (GO:0010745)

Organism: Mus musculus
Source: miEAA, GO Annotations indirect mature

microRNAs (70):
mmu-let-7b-5p, mmu-miR-10a-5p, mmu-miR-10b-5p, mmu-miR-1190, mmu-miR-124-3p, mmu-miR-129-5p, mmu-miR-142a-5p, mmu-miR-146a-5p, mmu-miR-148a-3p, mmu-miR-148b-3p, mmu-miR-152-3p, mmu-miR-155-5p, mmu-miR-15a-5p, mmu-miR-15b-5p, mmu-miR-16-5p, mmu-miR-17-5p, mmu-miR-188-3p, mmu-miR-1892, mmu-miR-1894-5p, mmu-miR-1906, mmu-miR-1907, mmu-miR-195a-5p, mmu-miR-1960, mmu-miR-1968-5p, mmu-miR-1971,
mmu-miR-1981-5p, mmu-miR-19b-3p, mmu-miR-20a-5p, mmu-miR-214-3p, mmu-miR-22-3p, mmu-miR-24-3p, mmu-miR-26a-5p, mmu-miR-26b-5p, mmu-miR-27a-3p, mmu-miR-27a-5p, mmu-miR-27b-3p, mmu-miR-297b-3p, mmu-miR-3057-3p, mmu-miR-3064-3p, mmu-miR-3090-3p, mmu-miR-322-5p, mmu-miR-329-3p, mmu-miR-33-5p, mmu-miR-340-5p, mmu-miR-344d-3p, mmu-miR-344e-3p, mmu-miR-362-3p, mmu-miR-410-3p, mmu-miR-466a-3p, mmu-miR-466b-3p,
mmu-miR-466c-3p, mmu-miR-466d-3p, mmu-miR-466e-3p, mmu-miR-466l-3p, mmu-miR-466n-3p, mmu-miR-466p-3p, mmu-miR-467b-5p, mmu-miR-467e-5p, mmu-miR-467g, mmu-miR-467h, mmu-miR-497a-5p, mmu-miR-5098, mmu-miR-5113, mmu-miR-5120, mmu-miR-669f-3p, mmu-miR-669m-3p, mmu-miR-677-5p, mmu-miR-687, mmu-miR-761, mmu-miR-883a-5p
